Organism: Schizosaccharomyces pombe
Source: PomBase single-locus phenotype annotations

Genes whose perturbation gives this phenotype (1):
- elo2 (fatty acid elongase Elo2): elo2+ (wild_type, Overexpression, Substance quantification) PMID:30975915

Phenotype: increased cellular phytoceramide level
A cell phenotype observed in the vegetative growth phase of the life cycle in which the amount of a phytoceramide measured in a cell is higher than normal.
Identifier: FYPO:0006289
Synonyms: increased cellular phytoceramide level during vegetative growth
Parent terms: is a increased level of substance in cell during vegetative growth
